Organism: Homo sapiens
Source: Enrichr library Rummagene signatures
Set type: gene sets mined from supplementary tables of open-access papers
Resource: https://rummagene.com/

Labelled down (74):
TBX3, S100A9, CLIC1, COX4I1, PRSS23, ELF3, TNFRSF11B, MT-CO3, VAMP8, SAT1, SERF2, TCIM, GLRX, ATP1B1, MYL12A, MT-CO1, MT-ND3, ALDH1A3, RBM47, TGM2, MT-ND4L, KRT16, CRYBG1, GPX4, GNAS,
S100A14, MT-ATP6, CCND1, TMSB10, MUC1, YWHAZ, KRT19, SPINT2, MYL12B, USP53, MT-ND6, S100A6, MGP, MT-ND2, REEP5, FXYD3, MT-ND4, KYNU, KRT18, MT-CYB, IDH2, CD24, CAST, TC2N, DSC2,
TMSB4X, CARHSP1, CLDN4, LYPD3, MT-CO2, LMNA, PERP, MAL2, ACTG1, CCK, WFDC2, PTGR1, RPL22, TSPO, KRT15, SMIM14, KRT8, MT-ND5, SLPI, MT-ND1, AZGP1, CALM2, EZR, TNFSF10

Gene list: PMC10103953-media-2.xlsx-down-gene
Study: PMC10103953
